Relations of Homo sapiens SLFN12L in curated interaction databases, through Pathway Commons

SLFN12L interacts with CAND1 (IntAct/BioGRID) [PMID 21145461]; COPS5 (IntAct/BioGRID) [PMID 21145461]; KIF14 (BioGRID) [PMID 31586073]; TP53BP1 (IntAct) [PMID 29656893].